# Hypoplasia of scrotum

Organism: Homo sapiens
Source: Enrichr library DisGeNET
Set type: genes associated with a disease
Resource: https://www.disgenet.org

Genes (32):
- ALX4 (ALX homeobox 4)
- ARCN1 (archain 1 coat protein complex I subunit delta)
- ATRX (ATRX chromatin remodeler)
- BMP4 (bone morphogenetic protein 4)
- CILK1 (ciliogenesis associated kinase 1)
- DHCR7 (7-dehydrocholesterol reductase)
- ERCC2 (ERCC excision repair 2, TFIIH core complex helicase subunit)
- FRAS1 (Fraser extracellular matrix complex subunit 1)
- FREM2 (FRAS1 related extracellular matrix 2)
- GRIP1 (glutamate receptor interacting protein 1)
- IRF6 (interferon regulatory factor 6)
- KAT6B (lysine acetyltransferase 6B)
- MAPRE2 (microtubule associated protein RP/EB family member 2)
- MED12 (mediator complex subunit 12)
- NECTIN1 (nectin cell adhesion molecule 1)
- NR5A1 (nuclear receptor subfamily 5 group A member 1)
- OPHN1 (oligophrenin 1)
- ORC6 (origin recognition complex subunit 6)
- PHF6 (PHD finger protein 6)
- PLOD1 (procollagen-lysine,2-oxoglutarate 5-dioxygenase 1)
- PNPLA6 (patatin like domain 6, lysophospholipase)
- POR (cytochrome p450 oxidoreductase)
- RAB18 (RAB18, member RAS oncogene family)
- RAB3GAP2 (RAB3 GTPase activating non-catalytic protein subunit 2)
- SETBP1 (SET binding protein 1)
- SOX9 (SRY-box transcription factor 9)
- SRD5A2 (steroid 5 alpha-reductase 2)
- SRY (sex determining region Y)
- STT3A (STT3 oligosaccharyltransferase complex catalytic subunit A)
- STT3B (STT3 oligosaccharyltransferase complex catalytic subunit B)
- TBC1D20 (TBC1 domain family member 20)
- TSPYL1 (TSPY like 1)
